# ketoaciduria

Organism: Mus musculus (genes given as human orthologs)
Source: Harmonizome dataset MPO Gene-Phenotype Associations
Set type: phenotype
Association: gene-phenotype associations from phenotyping studies of knockout mice
Measurement: association by various assays depending on phenotype

Genes (10):
BCAT2, CDK4, GSTZ1, INSR, KLF15, NEUROD1, PCBD1, PCCA, SLC13A2, SLC25A19

Link: http://www.informatics.jax.org/searches/Phat.cgi?id=MP:0002893
